Organism: Homo sapiens
Source: Rat Genome Database Pathway Ontology annotations
Evidence codes: EXP inferred from experiment; IEA electronic annotation

Genes annotated directly: EXP from PID (37):
NSMAF, SMPD3, PRKCD, CRADD, RIPK1, AIFM1, CYCS, SPHK2, PRKCZ, BAG4, BAX, MAP2K4, PDGFA, PAWR, FADD, IGF1, EIF2AK2, MYC, EIF2A, BIRC3, NFKBIA, PRKRA, MAP3K1, SMPD1, MADD,
MAP4K4, BCL2, TRADD, CTSD, KSR1, BID, TNF, TNFRSF1A, CASP8, MAP2K2, TRAF2, ASAH1

Genes annotated directly: EXP from PID; IEA from KEGG (11):
RAF1, MAPK3, RB1, EGF, MAPK1, RELA, MAPK8, NFKB1, MAP2K1, AKT1, BAD

Genes annotated directly: IEA from KEGG (59):
- AKT2 (AKT serine/threonine kinase 2)
- AKT3 (AKT serine/threonine kinase 3)
- ARAF (A-Raf proto-oncogene, serine/threonine kinase)
- ARHGEF6 (Rac/Cdc42 guanine nucleotide exchange factor 6)
- BCL2L1 (BCL2 like 1)
- BRAF (B-Raf proto-oncogene, serine/threonine kinase)
- BRCA2 (BRCA2 DNA repair associated)
- CASP9 (caspase 9)
- CCND1 (cyclin D1)
- CDC42 (cell division cycle 42)
- CDK4 (cyclin dependent kinase 4)
- CDK6 (cyclin dependent kinase 6)
- CDKN2A (cyclin dependent kinase inhibitor 2A)
- CHUK (component of inhibitor of nuclear factor kappa B kinase complex)
- E2F1 (E2F transcription factor 1)
- E2F2 (E2F transcription factor 2)
- E2F3 (E2F transcription factor 3)
- EGFR (epidermal growth factor receptor)
- ERBB2 (erb-b2 receptor tyrosine kinase 2)
- IKBKB (inhibitor of nuclear factor kappa B kinase subunit beta)
- IKBKG (inhibitor of nuclear factor kappa B kinase regulatory subunit gamma)
- JAK1 (Janus kinase 1)
- KRAS (KRas proto-oncogene, GTPase)
- MAPK10 (mitogen-activated protein kinase 10)
- MAPK9 (mitogen-activated protein kinase 9)
- PGF (placental growth factor)
- PIK3CA (phosphatidylinositol-4,5-bisphosphate 3-kinase catalytic subunit alpha)
- PIK3CB (phosphatidylinositol-4,5-bisphosphate 3-kinase catalytic subunit beta)
- PIK3CD (phosphatidylinositol-4,5-bisphosphate 3-kinase catalytic subunit delta)
- PIK3CG (phosphatidylinositol-4,5-bisphosphate 3-kinase catalytic subunit gamma)
- PIK3R1 (phosphoinositide-3-kinase regulatory subunit 1)
- PIK3R2 (phosphoinositide-3-kinase regulatory subunit 2)
- PIK3R3 (phosphoinositide-3-kinase regulatory subunit 3)
- PIK3R5 (phosphoinositide-3-kinase regulatory subunit 5)
- PLD1 (phospholipase D1)
- RAC1 (Rac family small GTPase 1)
- RAC2 (Rac family small GTPase 2)
- RAC3 (Rac family small GTPase 3)
- RAD51 (RAD51 recombinase)
- RALA (RAS like proto-oncogene A)
- RALB (RAS like proto-oncogene B)
- RALBP1 (ralA binding protein 1)
- RALGDS (ral guanine nucleotide dissociation stimulator)
- SMAD2 (SMAD family member 2)
- SMAD3 (SMAD family member 3)
- SMAD4 (SMAD family member 4)
- STAT1 (signal transducer and activator of transcription 1)
- STAT3 (signal transducer and activator of transcription 3)
- TGFA (transforming growth factor alpha)
- TGFB1 (transforming growth factor beta 1)
- TGFB2 (transforming growth factor beta 2)
- TGFB3 (transforming growth factor beta 3)
- TGFBR1 (transforming growth factor beta receptor 1)
- TGFBR2 (transforming growth factor beta receptor 2)
- TP53 (tumor protein p53)
- VEGFA (vascular endothelial growth factor A)
- VEGFB (vascular endothelial growth factor B)
- VEGFC (vascular endothelial growth factor C)
- VEGFD (vascular endothelial growth factor D)

Pathway: ceramide signaling pathway
Ceramide signaling can act as a lipid second messenger or as a mediator of various cellular signaling pathways by promoting receptor clustering. The pathway plays important roles in apoptosis.
Identifier: PW:0000961
Parent terms: is a signaling pathway involving second messengers; is a lipid signaling pathway
